Relations of Homo sapiens FKBP8 in MSigDB transcription factor motif sets, through Pathway Commons

FKBP8 has its expression controlled by GTF2A1; GTF2A2; JUN; SP1; TCF3.